Organism: Homo sapiens
Source: Enrichr library Tissue Protein Expression from ProteomicsDB
Set type: proteins with high abundance in a cell line or tissue by mass spectrometry
Resource: https://www.proteomicsdb.org/

Genes (301):
GRIN3B, PITX2, NRCAM, ZNF581, FREM3, CORIN, ACSL6, CEP135, CDA, RLBP1, MYL1, DBH, AGTRAP, PNN, PRAME, SVEP1, CTIF, SPINK1, EXOSC7, OCRL, NLRC4, RIF1, NFKBIL1, RGS8, BMP5,
CLDN1, C18orf63, NAV2, ZNF273, TMEM198, C4BPB, OTOGL, KLHL5, ZNF552, MELTF, SELL, PDE11A, PLXNA4, MDN1, PHF19, KALRN, SLC20A2, HERC2P3, SLC22A9, POLR3K, LRRC61, EVI5, FRMD3, CR1, PKHD1L1,
LGALS8, ANKRD30A, SERPINA10, RHEX, DNAI7, TMEM177, SPAG6, TMEM63C, YRDC, GPR174, COL5A2, PPP2R3C, USP42, TFPI2, NHSL2, PARP4, ITGAX, WFDC3, CRTAC1, TMEM100, KDM5A, SHC4, NEFM, BFAR, UBAP1L,
DHX8, USH1G, IFT81, BPIFB4, RAPGEF2, COMP, ZNF578, ZNF587B, OTULINL, ASNSD1, DPYS, IGLL1, TPSG1, PET117, MYO1F, CEP350, TSR2, IGFBP6, PYROXD2, ORC5, CCND3, SPON2, THSD7B, SPATA21, RAD51,
LRRN4, SASS6, LIFR, MAP3K5, MERTK, DOCK11, LORICRIN, VSIG4, FBLL1, PDYN, FBXL16, CSF3, DUSP1, SAA1, PCDH11Y, MAGEB6, MMP7, GMIP, GEMIN2, FGR, LTN1, ZNF839, KLHL31, MCEMP1, ZNF77,
LINC00208, PLA2G2A, APBB1IP, MAGEB1, TLR2, USP44, DDIT4L, FOXK2, ZMYND19, MKX, THBS2, SBK2, CFHR5, DESI2, NKX6-1, MBL2, USP41P, ZNF318, SMC1B, CDH15, FAHD2B, CCDC87, PRG4, PVR, MASP1,
HELZ, PKIB, KCNAB1, TLR5, THBS4, NBL1, IL7R, FTHL17, ERCC2, FGL1, KCNB1, TAFA1, ZBBX, PCNT, TEX26, PRAM1, SAA2, TAF3, KLHL24, SPRN, TMEM18, SELPLG, MFSD6L, PIK3CD, C15orf61,
PCSK4, PDE9A, EIF2D, C12orf56, SERTAD4, HS2ST1, ARHGAP4, MSLN, ABHD12B, FCN2, ASGR2, BCAT1, CILP, PTX3, REG3A, PPRC1, RASSF2, CWC25, NBEAL2, IGFBP4, FIBCD1, MUC16, VAV1, RNF145, ZNF394,
APOC4, PLOD2, OSR2, PADI4, CEACAM8, CA12, LAMA2, ZBTB41, PLEKHG1, MASP2, HTR1B, NAIP, FOXO6, MYL11, ZSCAN30, EFNA1, IFT80, MAP2K7, CNOT4, GNPTAB, TMEM229B, STX19, RARRES1, KCNMB3, KCNA7,
ARHGAP45, FFAR2, GJA3, DOCK8, MYOC, PRELID2, SMOX, PRSS2, APOF, CAPSL, GLB1L3, NANOS1, SLC25A34, CCL14, GPR132, CCDC91, PSTPIP2, SLC39A13, ZNF610, SLC35B4, BTBD19, SOST, ATRIP, F5, VANGL1,
KLHL18, FAM124A, BTG3, OR10J4, INHBC, PCSK6, PZP, KCNJ5, CALML4, RXFP1, CD53, ANKRD30BL, CLSTN1, SLC45A2, TRIM68, CDYL2, ADA2, FAM184B, ZNF33B, KLHL13, SLC30A7, CPN1, GCNT2, MYPOP, RASEF,
ITLN1, ENPP2, BTNL2, NFIL3, LILRA3, GATA2, SERPINB10, ZNF865, KIAA0753, IGFBP1, SRARP, BAZ1A, SNRNP25, DEFA5, PRM2, ULK2, CALB2, FAM110A, F11, KCNAB3, TMEM169, PNLIPRP3, WDR87, ZMAT5, OAF,
ZNF607

Set: ascites
